# NEDD8 transferase activity

Organism: Mus musculus
Source: Gene Ontology annotations
Aspect: molecular function
Evidence codes: IBA biological aspect of ancestor; IDA direct assay; IEA electronic annotation; IMP mutant phenotype; ISO sequence orthology; ISS sequence or structural similarity

Catalysis of the transfer of NEDD8 from one protein to another via the reaction X-NEDD8 + Y = Y-NEDD8 + X, where both X-NEDD8 and Y-NEDD8 are covalent linkages.

Genes annotated directly (3):
- Ube2m (ubiquitin-conjugating enzyme E2M): enables, ISS; IBA; IEA; ISO
- Ube2f (ubiquitin-conjugating enzyme E2F (putative)): enables, IMP PMID:19250909; IDA PMID:38574733; IBA
- Dcun1d5 (defective in cullin neddylation 1 domain containing 5): enables, IBA; IEA

Genes annotated directly: enables, IBA (4):
Dcun1d1 Dcun1d4 Dcun1d3 Dcun1d2

Further genes annotated to more specific terms (4):
Mdm2, Rbx1, Rnf7, Rnf7l

Identifier: GO:0019788
Parent terms: is a ubiquitin-like protein transferase activity
Child terms with annotated genes: NEDD8 conjugating enzyme activity (2); NEDD8 ligase activity (4)
